Organism: Homo sapiens
Source: Harmonizome dataset CTD Gene-Chemical Interactions
Set type: chemical
Association: gene-chemical associations by manual literature curation
Measurement: association by literature curation

Genes (1):
SLC22A2

Set: clidinium
The ester resulting from formal condensation of benzilic acid and 3-hydroxy-1-methyl-1-azoniabicyclo[2.2.2]octane. It is used, generally as the bromide, for the symptomatic treatment of peptic ulcer disease and also to help relieve abdominal or stomach spasms or cramps due to colicky abdominal pain, diverticulitis, and irritable bowel syndrome. (Chemical Entities of Biological Interest Ontology, CHEBI_3743)
Link: http://ctdbase.org/detail.go?type=chem&acc=C054940
